Organism: Candida albicans SC5314
Source: Gene Ontology annotations
Aspect: cellular component
Evidence codes: IBA biological aspect of ancestor

Genes annotated directly (2):
- ATG12: is active in, IBA
- AUT7 (ubiquitin-like protein): is active in, IBA

GO term: autophagosome membrane
The lipid bilayer surrounding an autophagosome, a double-membrane-bounded vesicle in which endogenous cellular material is sequestered.
Identifier: GO:0000421
Synonyms: autophagic vacuole membrane
Parent terms: is a vacuolar membrane; part of autophagosome
